Organism: Mus musculus
Source: miEAA, KEGG mature

microRNAs (287):
mmu-miR-466a-3p, mmu-miR-297c-5p, mmu-miR-291a-3p, mmu-miR-145a-5p, mmu-miR-669e-5p, mmu-miR-199a-3p, mmu-miR-882, mmu-miR-1981-5p, mmu-miR-24-3p, mmu-miR-23a-3p, mmu-miR-216b-5p, mmu-miR-683, mmu-miR-374c-5p, mmu-miR-421-3p, mmu-miR-182-5p, mmu-miR-1896, mmu-miR-664-3p, mmu-miR-22-3p, mmu-miR-224-5p, mmu-miR-148a-3p, mmu-miR-219a-5p, mmu-miR-511-5p, mmu-miR-3572-3p, mmu-miR-214-3p, mmu-miR-694,
mmu-miR-503-5p, mmu-miR-7b-5p, mmu-miR-7a-5p, mmu-miR-3074-2-3p, mmu-let-7d-5p, mmu-miR-1954, mmu-miR-3473c, mmu-miR-30a-5p, mmu-miR-202-5p, mmu-let-7g-5p, mmu-miR-345-3p, mmu-miR-203-3p, mmu-miR-297a-5p, mmu-miR-466m-5p, mmu-miR-329-3p, mmu-miR-27a-5p, mmu-miR-143-3p, mmu-miR-466n-3p, mmu-miR-296-3p, mmu-miR-29b-1-5p, mmu-miR-1971, mmu-miR-207, mmu-let-7e-5p, mmu-miR-129-2-3p, mmu-miR-10a-5p,
mmu-miR-511-3p, mmu-miR-1a-3p, mmu-miR-541-5p, mmu-miR-342-3p, mmu-miR-466b-3p, mmu-miR-3089-5p, mmu-miR-1964-5p, mmu-miR-5127, mmu-miR-146a-5p, mmu-miR-297b-3p, mmu-miR-362-5p, mmu-miR-344e-3p, mmu-miR-30d-5p, mmu-miR-126a-3p, mmu-miR-98-5p, mmu-miR-5121, mmu-miR-302a-3p, mmu-miR-466e-5p, mmu-miR-669m-5p, mmu-miR-451a, mmu-miR-202-3p, mmu-miR-590-3p, mmu-miR-381-3p, mmu-let-7i-5p, mmu-miR-155-5p,
mmu-miR-669b-5p, mmu-miR-362-3p, mmu-miR-1961, mmu-miR-3963, mmu-miR-5135, mmu-miR-122-5p, mmu-miR-467e-5p, mmu-miR-467f, mmu-miR-706, mmu-miR-3097-3p, mmu-miR-380-3p, mmu-miR-339-5p, mmu-miR-29b-3p, mmu-miR-3085-3p, mmu-miR-5101, mmu-miR-3106-5p, mmu-miR-132-3p, mmu-let-7b-5p, mmu-miR-873a-5p, mmu-miR-3087-3p, mmu-miR-190a-5p, mmu-miR-343, mmu-miR-582-5p, mmu-miR-1897-5p, mmu-miR-3964,
mmu-miR-466l-3p, mmu-miR-665-3p, mmu-miR-741-3p, mmu-miR-181a-5p, mmu-miR-19b-3p, mmu-miR-26a-5p, mmu-miR-101a-3p, mmu-miR-592-5p, mmu-miR-466o-3p, mmu-miR-29c-3p, mmu-miR-466i-3p, mmu-miR-30e-5p, mmu-miR-712-5p, mmu-miR-3110-5p, mmu-miR-425-5p, mmu-miR-495-3p, mmu-miR-412-3p, mmu-miR-342-5p, mmu-miR-302d-3p, mmu-miR-466l-5p, mmu-miR-30b-5p, mmu-miR-200c-3p, mmu-miR-3470a, mmu-miR-294-3p, mmu-miR-146a-3p,
mmu-miR-883b-5p, mmu-miR-691, mmu-miR-295-3p, mmu-miR-140-5p, mmu-miR-216a-5p, mmu-miR-291b-3p, mmu-miR-5100, mmu-miR-199a-5p, mmu-miR-129-5p, mmu-miR-3967, mmu-miR-384-5p, mmu-miR-1b-5p, mmu-miR-15a-5p, mmu-miR-105, mmu-miR-15b-5p, mmu-miR-384-3p, mmu-miR-669f-3p, mmu-miR-759, mmu-miR-1942, mmu-miR-181d-5p, mmu-miR-876-5p, mmu-miR-758-3p, mmu-miR-452-5p, mmu-miR-1264-3p, mmu-miR-1199-5p,
mmu-miR-686, mmu-miR-466e-3p, mmu-miR-369-3p, mmu-miR-466f-3p, mmu-miR-5098, mmu-miR-134-5p, mmu-miR-494-3p, mmu-miR-466g, mmu-miR-804, mmu-miR-223-3p, mmu-miR-195a-5p, mmu-miR-1195, mmu-miR-17-5p, mmu-miR-10a-3p, mmu-miR-677-5p, mmu-miR-1943-5p, mmu-miR-185-5p, mmu-miR-1968-5p, mmu-miR-1950, mmu-miR-103-3p, mmu-miR-497a-5p, mmu-miR-292a-5p, mmu-miR-181c-5p, mmu-miR-3057-3p, mmu-miR-200b-3p,
mmu-miR-1187, mmu-miR-378a-3p, mmu-miR-344f-3p, mmu-miR-466j, mmu-miR-742-3p, mmu-miR-669n, mmu-miR-703, mmu-miR-467b-5p, mmu-miR-153-3p, mmu-miR-466d-5p, mmu-miR-9-5p, mmu-miR-1958, mmu-miR-301b-3p, mmu-miR-2183, mmu-miR-30c-5p, mmu-miR-20a-5p, mmu-miR-3057-5p, mmu-miR-346-5p, mmu-miR-187-3p, mmu-miR-669m-3p, mmu-miR-297b-5p, mmu-miR-208a-5p, mmu-miR-709, mmu-let-7f-5p, mmu-miR-466a-5p,
mmu-miR-717, mmu-miR-188-3p, mmu-miR-124-5p, mmu-miR-466k, mmu-miR-466n-5p, mmu-miR-3473a, mmu-miR-687, mmu-miR-3064-3p, mmu-miR-204-5p, mmu-miR-3968, mmu-miR-151-5p, mmu-miR-344d-3p, mmu-miR-10b-5p, mmu-miR-129-1-3p, mmu-miR-3078-5p, mmu-miR-142a-3p, mmu-miR-410-3p, mmu-miR-340-5p, mmu-miR-467h, mmu-miR-1983, mmu-miR-1191a, mmu-miR-3098-3p, mmu-miR-335-3p, mmu-miR-3074-5p, mmu-miR-16-5p,
mmu-miR-374b-5p, mmu-miR-23b-3p, mmu-miR-363-5p, mmu-miR-152-3p, mmu-miR-181b-5p, mmu-miR-467g, mmu-miR-669g, mmu-miR-1933-3p, mmu-miR-883a-5p, mmu-miR-875-3p, mmu-miR-1907, mmu-miR-31-5p, mmu-miR-466p-3p, mmu-miR-133a-3p, mmu-miR-124-3p, mmu-miR-1192, mmu-miR-148b-3p, mmu-let-7a-5p, mmu-miR-466c-3p, mmu-miR-324-3p, mmu-miR-5116, mmu-miR-302b-3p, mmu-let-7c-5p, mmu-miR-337-3p, mmu-miR-574-5p,
mmu-miR-3095-5p, mmu-miR-298-5p, mmu-miR-5106, mmu-miR-466i-5p, mmu-miR-138-5p, mmu-miR-760-5p, mmu-miR-431-5p, mmu-miR-125b-5p, mmu-miR-322-5p, mmu-miR-466p-5p, mmu-miR-1955-3p, mmu-miR-713, mmu-miR-1198-5p, mmu-miR-878-5p, mmu-miR-136-5p, mmu-miR-146b-5p, mmu-miR-3065-5p, mmu-miR-466m-3p, mmu-miR-150-5p, mmu-miR-1190, mmu-miR-463-3p, mmu-miR-34b-5p, mmu-miR-206-3p, mmu-miR-539-3p, mmu-miR-466h-5p,
mmu-miR-290a-5p, mmu-miR-1941-3p, mmu-miR-3471, mmu-miR-1912-3p, mmu-miR-3064-5p, mmu-miR-125a-5p, mmu-miR-3470b, mmu-miR-5125, mmu-miR-22-5p, mmu-miR-149-5p, mmu-miR-377-3p, mmu-miR-466d-3p

microRNA set: cAMP signaling pathway
